pontocerebellar hypoplasia type 2B
Rattus norvegicus, Rat Genome Database disease ontology annotations

A severe pontocerebellar hypoplasia that is characterized by progressive microcephaly, clonus, dysphagia and failure to thrive, has material basis in autosomal recessive inheritance of mutation in the TSEN2 gene.

Identifier: DOID:0060268
Synonyms: PCH2B; TSEN2-RELATED CONDITION
Parent terms: is a autosomal recessive disease; is a pontocerebellar hypoplasia type 2
Evidence codes: ISO sequence orthology

Genes annotated directly (1):
- Tsen2 (tRNA splicing endonuclease subunit 2): ISO from CTD; ISO from OMIM; ISO from ClinVar PMID:18414213
